Organism: Mus musculus
Source: Alliance of Genome Resources curated wild-type expression
Aspect: anatomical structure

Genes expressed here (18):
- Grn (granulin): (TS11, RNA in situ) PMID:12889069
- Gli3 (GLI-Kruppel family member GLI3): (TS11, RNA in situ) PMID:8150204
- Tal1 (T cell acute lymphocytic leukemia 1): (TS12, RNA in situ) PMID:9028937
- Tbx20 (T-box 20): (TS12, RNA in situ) PMID:11118890
- Gli2 (GLI-Kruppel family member GLI2): (TS11, RNA in situ) PMID:8150204
- Foxf1 (forkhead box F1): (TS12, RNA in situ) PMID:9486531
- Twist1 (twist basic helix-loop-helix transcription factor 1): (TS12, RNA in situ) PMID:7547472
- Fn1 (fibronectin 1): (TS12, immunohistochemistry) PMID:376373
- Fgf3 (fibroblast growth factor 3): (TS12, RNA in situ) PMID:3293998
- Rasip1 (Ras interacting protein 1): (TS12, RNA in situ) PMID:19272373
- Gli1 (GLI-Kruppel family member GLI1): (TS11, RNA in situ) PMID:8150204
- Hoxd1 (homeobox D1): (TS13, RNA in situ) PMID:1356009
- Pitx2 (paired-like homeodomain transcription factor 2): (TS11, RNA in situ) PMID:10603343
- Kdr (kinase insert domain protein receptor): (TS12, RNA in situ) PMID:9486531
- Igf2 (insulin-like growth factor 2): (TS12, RNA in situ) PMID:40920635
- Glis1 (GLIS family zinc finger 1): (TS12, RNA in situ) PMID:12042312
- Msx1 (msh homeobox 1): (TS12, knock-in reporter) PMID:9256350
- Isl1 (ISL1 transcription factor, LIM/homeodomain): (TS13, immunohistochemistry) PMID:38923264

Further genes annotated to more specific terms (156):
Gprc5b, Snai2, Ccdc47, Vcam1, Sox17, Slc43a1, Hoxb6, Hoxa11, Foxj3, Sox7, Vcl, Zeb2, Afp, Prrx1, Bcas3, Aldh1a2, Runx1, Bmp2, Mest, Ift27, Eea1, Ric8a, Mmrn2, Hbb-bh1, Eomes,
Reln, Scarf1, Col18a1, Srf, Dppa3, Plpp3, Bmp6, Dot1l, Acta2, Lrp2, Ahnak, Ms4a3, Hbb-y, Flvcr1, Fxyd5, Brpf1, Tet2, Gata1, Xist, Hhex, Tmem14c, Rara, Tie1, Cnbp, Abcg2,
Itga4, Epo, Hbb-b1, Hoxd10, Notch1, Fcer1g, Ccnd3, Tek, Col4a1, Col6a3, Ins2, Smad2, Mixl1, Sox18, Zfpm1, Dnajb6, Ikzf2, Prrx2, Ran, Inka1, Tet1, Foxs1, Epb42, Ptk2, Kit,
Rps28, Bmp4, Egfl7, Dhh, Foxh1, Nrp1, Ablim1, Pdgfrb, Lmo2, Ifitm3, Pim1, Itga5, Daam1, Limk1, Tfrc, Smox, Phlda2, Hbb-b2, Vps26a, Hand1, Cited4, Slc39a8, Gkn2, Ctsd, Pou5f1,
Thbs3, Tet3, Mki67, Hoxa10, Erg, Vegfa, Mmp9, Col6a1, Pdgfa, Pecam1, Alox15, Hspa1a, Tspan32, Zfat, Alx4, Cdh5, Jdp2, Foxk1, Ikzf1, Aff1, Vegfb, Esrra, Itga2b, Cd34, Hpn,
Slc40a1, Col6a2, Ceacam1, Pdgfb, Lef1, Lcp1, Runx2, Mfge8, Gcnt2, Hba, Vezf1, Postn, Fgfr1, T, Runx3, Sparc, Elk3, Flt1, Epor, Smo, Cryab, Cited2, Prkcq, Hba-x, H19,
Pls3, Fgf2, Rapgef2, Pdgfra, Sgpl1, Tmod1

Structure: extraembryonic mesenchyme
Identifier: EMAPA:31863
Parent terms: is a mesenchyme; part of extraembryonic component
Child terms with annotated genes: allantois mesenchyme (16); amnion mesenchyme (11); chorion mesenchyme (5); yolk sac mesenchyme (148); umbilical cord mesenchyme (4)
